ZNF607 (Homo sapiens): relations recorded in curated interaction databases

ZNF607 interacts with CBX3 (BioGRID) [PMID 34079125]; CEP70 (IntAct/BioGRID) [PMID 21516116]; LTBP2 (BioGRID) [PMID 33961781]; MDFI (IntAct/BioGRID/HPRD) [PMID 16189514, 25416956]; MTUS2 (IntAct/BioGRID) [PMID 21516116, 25416956]; MYOD1 (IntAct/BioGRID) [PMID 35140242]; NDEL1 (IntAct) [PMID 31413325]; PAX6 (IntAct/BioGRID) [PMID 35140242]; SF3A1 (IntAct/BioGRID) [PMID 30021884]; SPRED1 (IntAct) [PMID 32814053]; TRIM28 (BioGRID) [PMID 35271311].